Organism: Homo sapiens
Source: Harmonizome dataset DisGeNET Gene-Disease Associations
Set type: disease
Association: gene-disease associations curated from genetic association studies
Measurement: genetic association by data aggregation from genome-wide association and other genetic association studies

Genes (9):
- CD28 (CD28 molecule)
- CX3CL1 (C-X3-C motif chemokine ligand 1)
- HLA-C (major histocompatibility complex, class I, C)
- HLA-DQA1 (major histocompatibility complex, class II, DQ alpha 1)
- HLA-DRB1 (major histocompatibility complex, class II, DR beta 1)
- ITGAM (integrin subunit alpha M)
- ITGB2 (integrin subunit beta 2)
- RBM45 (RNA binding motif protein 45)
- SELL (selectin L)

Gene set: Rheumatoid Vasculitis
Link: https://www.disgenet.org/browser/0/1/0/C0240903
